Gene list: G-protein coupled amine receptor activity (GO:0008227)
Species: Caenorhabditis elegans
Database: WormEnrichr library Coexpression Predicted GO Molecular Function 2018
Set type: genes predicted for the term from their co-expression with genes already linked to it

Genes (200):
aat-5, abts-3, acc-4, acr-12, acr-19, acr-2, aex-3, aex-6, amt-2, amt-3, arrd-17, avr-14, C09G1.4, cal-4, camt-1, cat-1, ccb-1, cdkl-1, ceh-17, cest-19, cha-1, che-7, cho-1, cka-2, ckk-1,
ckr-2, clip-1, cmk-1, cpna-4, cpna-5, daf-37, daf-38, dat-1, dgk-1, dkf-2, dop-1, dop-2, dop-3, dop-5, dop-6, dyn-1, eat-4, egl-2, egl-21, egl-23, egl-3, egl-36, egl-47, exp-2, F10E7.9,
F21D12.3, flp-1, flp-11, flp-18, flp-22, flp-7, flp-9, gar-1, gar-2, gar-3, gbb-1, gbb-2, glc-3, glr-1, glr-3, glr-5, gnrr-4, gpa-14, gpa-2, gpa-3, gpa-7, gpcp-1, H10E21.5, hif-1, ida-1,
inx-1, irk-1, irk-3, jnk-1, K11H12.9, kcc-2, kcnl-1, kcnl-2, kcnl-3, kcnl-4, kin-2, klp-4, klu-1, klu-2, kvs-1, kvs-2, kvs-3, lgc-30, lgc-37, lgc-38, lgc-39, lgc-4, lgc-41, lgc-46, lgc-50,
lgc-56, lgc-57, lgc-58, lron-14, M03C11.1, marc-5, mec-1, mec-2, mec-4, mec-7, mgl-2, mgl-3, mod-1, mps-1, nac-3, ncx-4, nhr-6, nmr-1, npr-1, npr-16, npr-18, npr-27, npr-28, npr-3, npr-4,
odr-10, odr-3, pag-3, pcdr-1, pde-1, pde-4, pdfr-1, pitp-1, plc-1, ptl-1, ptp-3, rab-3, rab-37, sad-1, saeg-1, sbt-1, scd-2, seb-3, ser-2, ser-3, ser-4, ser-7, shk-1, shl-1, shw-1,
slo-1, slo-2, snt-1, snt-3, snt-4, snt-5, snt-7, sta-1, sulp-1, syd-1, T04C9.1, tag-180, tax-6, tba-5, tbc-16, tbc-18, tbc-8, tig-2, tmc-1, tom-1, tpa-1, trk-1, trp-1, trp-2, twk-17,
twk-29, twk-43, twk-7, twnk-1, tyra-2, tyra-3, ubc-17, ubc-21, unc-10, unc-103, unc-104, unc-13, unc-14, unc-18, unc-2, unc-25, unc-31, unc-36, unc-43, unc-47, unc-58, unc-7, unc-77, unc-80, unc-9
